outer dense fiber
Homo sapiens, Harmonizome dataset GO Cellular Component Annotations 2015

Structure or material found in the flagella of mammalian sperm that surrounds each of the nine microtubule doublets, giving a 9 + 9 + 2 arrangement rather than the 9 + 2 pattern usually seen. These dense fibers are stiff and noncontractile. (Gene Ontology, GO_0001520)

Link: http://amigo.geneontology.org/amigo/term/GO:0001520
Set type: cellular component

Genes (8):
AK1 CIMAP1A CTSH FLACC1 ODF1 ODF2 ODF4 TXNDC2
